GO term: frontal suture morphogenesis
Species: Homo sapiens
Database: Gene Ontology annotations
Description: The process in which the frontal suture is generated and organized.
Identifier: GO:0060364
Synonyms: interfrontal suture morphogenesis
Parent terms: is a cranial suture morphogenesis
Aspect: biological process
Evidence codes: IEA electronic annotation

Genes annotated directly (1):
- TGFB1 (transforming growth factor beta 1): involved in, IEA
